# regulation of potassium ion transport

Organism: Rattus norvegicus
Source: Gene Ontology annotations
Aspect: biological process
Evidence codes: IDA direct assay; IEA electronic annotation; IGI genetic interaction; ISO sequence orthology; ISS sequence or structural similarity

Any process that modulates the frequency, rate or extent of the directed movement of potassium ions (K+) into, out of or within a cell, or between cells, by means of some agent such as a transporter or pore.

Genes annotated directly (13):
- Gck (glucokinase): acts upstream of or within, ISO
- Ank2 (ankyrin 2): involved in, IEA
- Cckar (cholecystokinin A receptor): involved in, IDA PMID:12427859
- Kcng4 (potassium voltage-gated channel modifier subfamily G member 4): involved in, IEA; ISO
- Kcng3 (potassium voltage-gated channel modifier subfamily G member 3): acts upstream of or within, IGI with Kcnb1 PMID:15046870; ISO | involved in, ISS; IEA; ISO
- Dpp6 (dipeptidyl peptidase like 6): acts upstream of or within, ISO
- Kcne1 (potassium voltage-gated channel subfamily E regulatory subunit 1): involved in, ISO
- Dlg1 (discs large MAGUK scaffold protein 1): involved in, IEA
- Drd2 (dopamine receptor D2): acts upstream of or within, ISO | involved in, IDA PMID:2162345; IEA
- Ank3 (ankyrin 3): involved in, IDA PMID:16525039; IEA
- Kcng2 (potassium voltage-gated channel modifier subfamily G member 2): involved in, IDA PMID:10551266; IEA
- Kcnf1 (potassium voltage-gated channel modifier subfamily F member 1): involved in, IDA PMID:9696692
- Kcng1 (potassium voltage-gated channel modifier subfamily G member 1): involved in, IDA PMID:9696692; IEA

Further genes annotated to more specific terms (87):
Abcc8, Abcc9, Actn2, Adcyap1, Adora1, Adra2a, Adrb2, Ager, Akap5, Akap6, Akap7, Amigo1, Ano6, Atf4, Atp1b1, Atp1b2, Atp1b3, Bin1, Cacna1d, Casq2, Cav1, Cav3, Cd63, Cxcl1, Dpp10,
Edn3, Fhl1, Flna, Gnaq, Gnb2, Hbp1, Hcrt, Htr2a, Kcna5, Kcnab1, Kcnab2, Kcnab3, Kcnc1, Kcnc2, Kcne2, Kcne3, Kcne5, Kcnh2, Kcnip1, Kcnip2, Kcnip3, Kcnip4, Kcnj2, Kcnmb1, Kcnn2,
Kcnn4, Kcnq1, Kcns1, Kcns2, Kel, Kif5b, Mif, Mir103a1, Mir103a2, Mir21, Mir212, Mir26a1, Mir29b-3, Mir29b1, Mir29b2, Mir30d, Nedd4, Nedd4l, Nos1, Nos3, Nppa, Oprk1, Plcb4, Prnp, Ptger3,
Ptk2b, Rapgef3, Rgs4, Rgs7, Stk39, Trem2, Vip, Wnk1, Wnk3, Wnk4, Wwp2, Ywhae

Identifier: GO:0043266
Synonyms: regulation of K+ transport; regulation of potassium transport
Parent terms: is a regulation of metal ion transport
Regulates: regulates potassium ion transport
Child terms with annotated genes: negative regulation of potassium ion transport (37); positive regulation of potassium ion transport (44); regulation of potassium ion transmembrane transport (72)
